ZNF236 (zinc finger protein 236)
Homo sapiens, ChEA3 tissue library, breast

Content: genes co-expressed with the factor in samples of this tissue

Co-expressed genes (300):
BDP1 SCAPER BAZ2B CSPP1 ANKRD26 DYNC2I1 NBPF20 GOLGB1 AKAP9 CEP350 ANKRD36 PHIP NCOR1 KMT2A BOD1L1 NEMF NBPF19 ZNF292 CHD2 GCC2 RPS15AP10 ARID4B AC026348.1 ATRX LRRFIP1P1
RP11-162G10.1 RNPC3 KIF27 BPTF ASH1L NBPF12 PRRC2C SPDYE10 CEP290 TRIP11 NBPF14 NKTR BRD10 AC003989.3 SFSWAP PHF14 CCDC66 SYNE2 KAT6B CNTRL TTC3 MGA SREK1 CASP8AP2 CEP295
PPP1R12A GOLGA4 SPDYE3 TPR MPHOSPH8 RIF1 ANKRD36B ZNF91 KMT2E PPP1R9A ALMS1 OR7E128P SCAF11 RP11-449H3.3 RP5-867C24.1 ZC3H13 KDM5A PNISR RO60 JMJD1C PA2G4P4 NSRP1P1 CHD7 USP42 TTC3P1
ATAD2B TOGARAM1 TNRC6C PRP4K CHD6 AHI1 SLTM ZNF714 RBM25 USF3 GIGYF2 RP11-484D2.3 CCDC191 SPDYE5 OFD1 VPS13B RP11-616K22.1 CHD9 PPIG NIPBL UBN2 ZBED6 MTRNR2L11 ANKHD1 UPF2
CHD1 CWF19L2 ZNF148 LRRC37A2 ZNF609 MTRNR2L10 RP11-631M6.2 PHF20L1 ITSN2 SBNO1 ZBTB37 ZC3H6 CDCA4P4 NDUFA9P1 REV1 PATJ CEP135 ANKRD11 PCNT NBPF9 UPF3AP3 MIS18BP1 BMS1P22 LARP1B NPIPB4
PCLO CICP14 RPS14P4 RAD50 POTEI USP34 CCDC150P1 HERC1 ANKRD36C CEP63 PHF3 AC009120.3 AGAP5 IGHEP2 PTMAP1 KLF3P1 SCNN1D SPDYE16 DRC3 TCF25 RPS20P33 AKAP13 HMGB1P3 KMT2C ZNF460
MAGI3 BIRC6 NRDE2 ZNF518A SPEN RUFY2 ZMAT1 CPLANE1 ZNF417 KNOP1 INO80D UPF3A RPL5P4 ZRSR2P1 NPIPB3 MTRNR2L8 CLIP1 NCOA1 CFAP44 RB1CC1 MSH3 MTRNR2L1 MAPK8IP3 NOPCHAP1 BCLAF1
RP11-1023L17.1 TNRC6A ZNF33A SRSF11 RP11-83A24.1 MYL5 SPDYE1 ARID2 RP11-1264N5.1 RP11-231C14.4 SMG1P3 GOLGA2P5 POLR2J3 CCDC144BP NPIPA7 RANBP17 RBM41 POTEKP IDUA ARID4A PPP1R3E ROCK2 NOTCH2NLA ZNF451 TGS1
SRPK2 ERICH1 CTD-2583A14.11 RP11-848G14.5 FAM133CP MYO9A MTRNR2L12 ZNF785 ERV3-1 HMGB1P24 AC023283.1 DENND6B EP400P1 CCDC146 ZNF276 FBXO15 ZNF142 ZNF827 CRIPAK BNIP3P40 AC006978.6 CEP164 ANKRD17 NPIPB5 MAGI1
CCDC40 SHPRH CEP152 ZNF786 NBPF26 RP11-514P8.6 PKD1P6 RESF1 RTEL1-TNFRSF6B PHB1P19 CNOT2 POU2F1 CCDC57 TUBGCP6 RP11-124L9.2 PCDHGB9P LRRC37A3 SPDYE11 UACA RP11-454F8.2 CCDC154 OR7E126P MMP25 PTPN4 SPDYE2
ATF7IP ZNF124 JRK MTRNR2L6 EEA1 TMF1 NPHP3 ZNF652 ATXN7 POGZ RALGAPA1 RP11-98J23.2 FRYL KLF17P1 SRRM1 KIFC2 INTS3 ZFHX2 SGSM2 SPDYE9 PSMD10P1 KRT8P39 ZNF692 MTRFR DUXAP9
RP11-102M11.1 ENOSF1 RP11-274B21.3 TSGA10 TOPORS GUSBP9 LRRC56 C21orf58 GAPVD1 AC093838.4 ROCK1 TCERG1 ATXN2 RBM17P4 WDR90 ACAP3 NANOGP5 RP11-8L18.2 SZT2 RP11-1277A3.2 IFT172 FOSL1P1 THADA RP11-274B21.1 RBBP6
